Organism: Mus musculus
Source: miEAA, GO Annotations indirect mature

microRNAs (40):
mmu-miR-129-5p, mmu-miR-24-3p, mmu-miR-223-3p, mmu-miR-129-1-3p, mmu-miR-1981-5p, mmu-miR-3470b, mmu-miR-3110-5p, mmu-miR-302a-3p, mmu-miR-3085-3p, mmu-miR-3069-3p, mmu-miR-340-5p, mmu-miR-1192, mmu-miR-181a-5p, mmu-miR-291a-3p, mmu-miR-34b-5p, mmu-miR-362-5p, mmu-miR-3087-3p, mmu-miR-1896, mmu-miR-3062-5p, mmu-miR-290a-5p, mmu-miR-1938, mmu-miR-495-3p, mmu-miR-15a-5p, mmu-miR-3086-3p, mmu-miR-302d-3p,
mmu-miR-105, mmu-miR-129-2-3p, mmu-miR-294-3p, mmu-miR-292a-5p, mmu-miR-3060-3p, mmu-miR-26a-5p, mmu-miR-7b-5p, mmu-miR-302b-3p, mmu-miR-5114, mmu-miR-3064-5p, mmu-miR-3090-3p, mmu-miR-5125, mmu-miR-295-3p, mmu-miR-1971, mmu-miR-3471

microRNA set: protein-disulfide reductase activity (GO:0015035)
